Set: Oropharyngeal Carcinoma
Species: Homo sapiens
Database: Enrichr library GeDiPNet 2023
Set type: genes associated with a disease
Resource: http://gedipnet.bicnirrh.res.in/

Genes (10):
ADH1B, HLA-DQA1, HLA-DQB1, HLA-DRB1, ING1, KCNC4, NDRG1, PTEN, TNFRSF10B, WDFY3
